# Lung Matrix Fibroblast 2 - Respiratory System

Organism: Homo sapiens
Source: Enrichr library HuBMAP ASCTplusB augmented 2022
Set type: marker genes of a cell type
Resource: https://hubmapconsortium.github.io/ccf-asct-reporter/

Genes (102):
RGS5, SLIT3, ASPN, OLFML1, NEBL, SFRP4, GPIHBP1, MMP28, GATA5, NKD1, SLC19A3, FGA, RSPO3, LAMC3, VEGFD, NKD2, COBL, JAM2, SLC26A9, PDE3A, APOH, TM4SF18, CYP4F12, XG, HEYL,
PGM5, SLC51B, IL33, NPR1, SLCO1C1, HNF1B, C4BPA, SOX17, SCARA5, TCIM, BTNL9, LAMA4, AOC3, HMGCLL1, SSPN, PDK4, SLC22A3, CCDC80, CTSK, HYAL1, TMEM37, THSD7A, PCDHA12, FGG, LIMCH1,
UPK3B, ECM2, PRG4, HIGD1B, OR2A9P, NOSTRIN, ITIH5, PTH1R, HSPA12B, COL4A3, CPXM2, LRRN4CL, LGI3, ACKR4, CFD, HDC, SEMA3G, PTGIS, MALL, ABCA6, RP5-1052I5.2, CCN5, PRELP, AADAC, LRRN2,
EXOC3L4, GKN2, CDH19, KCNK3, ANKRD29, SPAAR, SOX18, TRABD2B, PLAC9, GLT8D2, PLA1A, IGSF10, PON3, SUSD2, MTARC2, MARCHF1, KLF8, BCHE, GPR20, COL4A4, FILIP1, ABCA9, MFAP5, SEC14L4, ABI3BP,
MMRN2, C1QTNF3
